Organism: Caenorhabditis elegans
Source: Gene Ontology annotations
Aspect: biological process
Evidence codes: ISS sequence or structural similarity

Genes annotated directly (1):
- mtp-18 (Mitochondrial fission process protein 1): involved in, ISS

GO term: negative regulation of mitochondrial fusion
Any process that decreases the frequency, rate or extent of merging of two or more mitochondria within a cell to form a single compartment.
Identifier: GO:0010637
Parent terms: is a regulation of mitochondrial fusion; is a negative regulation of organelle organization; is a negative regulation of developmental process
Regulates: negatively regulates mitochondrial fusion
